Organism: Saccharomyces cerevisiae
Source: YeastEnrichr library PPI Hubs BioGRID 2018
Set type: interaction partners of the named gene

Genes (54):
- DHH1 (DExD/H-box ATP-dependent RNA helicase DHH1)
- CCR4 (CCR4-NOT core exoribonuclease subunit CCR4)
- CWC15 (U2-type spliceosomal complex subunit CWC15)
- SNT309 (Snt309p)
- SYF1 (mRNA splicing protein SYF1)
- BRR2 (ATP-dependent RNA helicase BRR2)
- CLF1 (Clf1p)
- ACT1 (actin)
- PRP2 (DEAH-box RNA-dependent ATPase PRP2)
- PRP45 (mRNA splicing protein PRP45)
- CDC40 (Cdc40p)
- RPL28 (60S ribosomal protein uL15 RPL28)
- SPP2 (spliceosome ATPase-activating subunit SPP2)
- NTC20 (Ntc20p)
- PRP22 (DEAH-box ATP-dependent RNA helicase PRP22)
- RPS10B (40S ribosomal protein eS10 RPS10B)
- PRP46 (mRNA splicing protein PRP46)
- CWC24 (U2-type spliceosomal complex subunit CWC24)
- SMD2 (mRNA splicing protein SMD2)
- PRP43 (DEAH-box ATP-dependent RNA helicase PRP43)
- CWC21 (U2-type spliceosomal complex subunit CWC21)
- YJU2 (mRNA splicing protein YJU2)
- PRP16 (DEAH-box RNA helicase PRP16)
- VTS1 (Vts1p)
- SMD1 (mRNA splicing protein SMD1)
- PAB1 (polyadenylate-binding protein)
- SYF2 (Syf2p)
- SPP382 (mRNA splicing protein SPP382)
- RSE1 (U2 snRNP complex subunit RSE1)
- BUD13 (Bud13p)
- SNU114 (U5 snRNP GTPase SNU114)
- SNR6 (ncRNA)
- CWC25 (U2-type spliceosomal complex subunit CWC25)
- ECM2 (Pre-mRNA-splicing factor ECM2)
- SLU7 (mRNA splicing protein SLU7)
- STO1 (Sto1p)
- CWC23 (U2-type spliceosomal complex subunit CWC23)
- SMD3 (mRNA splicing protein SMD3)
- MCK1 (serine/threonine/tyrosine protein kinase MCK1)
- PRP19 (E3 ubiquitin-protein ligase PRP19)
- CEF1 (Cef1p)
- SMX3 (mRNA splicing protein SMX3)
- SMB1 (mRNA splicing protein SMB1)
- PRP8 (U4/U6-U5 snRNP complex subunit PRP8)
- LEA1 (U2 snRNP complex subunit LEA1)
- CWC22 (U2-type spliceosomal complex subunit CWC22)
- CBC2 (nuclear cap-binding protein subunit CBC2)
- NTR2 (Ntr2p)
- ISY1 (Isy1p)
- MSL1 (U2 snRNP complex subunit MSL1)
- GIS2 (mRNA-binding translational activator GIS2)
- BUD31 (U2 snRNP complex subunit BUD31)
- SKM1 (putative serine/threonine protein kinase SKM1)
- IST2 (Ist2p)

Set: CWC2
